Organism: Pseudomonas aeruginosa PAO1
Source: Gene Ontology annotations
Aspect: molecular function
Evidence codes: IEA electronic annotation

Genes annotated directly (1):
- ksgA (ribosomal RNA small subunit methyltransferase A): enables, IEA

Further genes annotated to more specific terms (3):
- PA3840 (SAM-dependent methyltransferase)
- PA3806
- PA5019 (hypothetical protein)

GO term: rRNA (adenine) methyltransferase activity
Catalysis of the reaction: S-adenosyl-L-methionine + rRNA = S-adenosyl-L-homocysteine + rRNA containing methyladenine.
Identifier: GO:0016433
Parent terms: is a rRNA methyltransferase activity
Child terms with annotated genes: rRNA (adenine-N6,N6-)-dimethyltransferase activity (1); rRNA (adenine-N6-)-methyltransferase activity (2); rRNA (adenine(2503)-C2-)-methyltransferase activity (1)
